Organism: Dictyostelium discoideum
Source: Gene Ontology annotations
Aspect: molecular function
Evidence codes: ISS sequence or structural similarity

Genes annotated directly (1):
- slc44a2 (solute carrier family 44 protein member 2): enables, ISS

GO term: choline transmembrane transporter activity
Enables the transfer of choline from one side of a membrane to the other. Choline (2-hydroxyethyltrimethylammonium) is an amino alcohol that occurs widely in living organisms as a constituent of certain types of phospholipids and in the neurotransmitter acetylcholine.
Identifier: GO:0015220
Synonyms: choline permease activity
Parent terms: is a transmembrane transporter activity
